Organism: Homo sapiens
Source: Enrichr library Rummagene transcription factors
Set type: gene sets mined from supplementary tables of open-access papers
Resource: https://rummagene.com/

Genes (508):
ABHD14B, ABI3, ACAP1, ACP5, ACTB, ADAM28, ADGRE2, ADGRE5, AIM2, AKAP13, ALG13, AMD1, ANKRD13A, ANKRD33B, ANKRD44, AREG, ARHGAP24, ARHGAP25, ARHGAP9, ARHGDIB, ARID5A, ARID5B, ARL4A, ARL5B, ARL6IP1,
ARRDC2, ATP1A1, ATP1B3, ATP2B1, ATP6V0C, B4GALT1, BACH1, BANK1, BASP1, BBX, BCAS2, BCL2A1, BCL7B, BCLAF1, BLK, BTF3, BTG1, BZW1, CALM1, CALM2, CAPG, CCDC50, CCDC59, CCND3, CCNH,
CCNL1, CCR6, CCR7, CD19, CD24, CD37, CD44, CD48, CD52, CD53, CD55, CD69, CD70, CD74, CD82, CD83, CDC42SE2, CDKN1A, CEMIP2, CERS4, CFL1, CHD1, CHMP1B, CHPT1, CIB1,
CKS2, CMTM6, CNPY3, CNR1, COMMD6, CORO1A, COTL1, CR1, CR1L, CREM, CRIP1, CRYBG1, CSRNP1, CXCR4, CXCR5, CYBB, CYCS, CYRIA, CYRIB, CYTIP, DAAM1, DAZAP2, DDIT3, DDX21, DDX3X,
DDX5, DDX6, DEK, DNAJA1, DRAM2, DUSP1, DUSP10, DUSP2, DYNLT1, EEF1A1, EEF1A1P5, EEF1B2, EEF1G, EEIG1, EGR1, EGR3, EIF1, EIF1B, EIF2S3, EIF2S3B, EIF4A1, EIF4A2, EIF4A3, ELF1, ELMO1,
EMD, EML4, EOLA1, EOLA2, EZR, FABP5, FABP5P3, FADS3, FAM53C, FAU, FCMR, FCRL3, FCRL5, FCRLA, FNBP1, FOSB, FTH1, FUS, G3BP2, GLIPR1, GNG2, GPR183, GPR65, GPSM3, GRN,
GTF2B, H2AX, H3-3A, H3-5, H4C1, H4C11, H4C12, H4C13, H4C14, H4C15, H4C16, H4C2, H4C3, H4C4, H4C5, H4C6, H4C8, H4C9, HAGHL, HCST, HERPUD2, HIF1A, HLA-DQA1, HLA-DQA2, HLA-DQB1,
HLA-DQB2, HLA-DRA, HLA-DRB1, HLA-DRB3, HLA-DRB4, HLA-DRB5, HNRNPA0, HNRNPA1, HNRNPA1L2, HNRNPA1L3, HNRNPA2B1, HNRNPC, HNRNPCL1, HNRNPCL2, HNRNPCL4, HNRNPDL, HNRNPF, HNRNPK, HNRNPU, HSP90AB1, HSP90AB3P, HSPA8, HSPA9, HSPH1, IDS,
IER2, IER5, IFITM2, IFITM3, IFRD1, IFT57, IL18BP, IL2RA, INPP5D, IRF8, ISG20L2, ITSN2, IVNS1ABP, JMJD1C, JUN, JUNB, JUND, KDM6B, KLF6, KLK1, KMT2E, KYNU, LAPTM5, LCP1, LDLRAD4,
LPCAT1, LRRFIP1, LTB, LY86, LY9, LYN, MANBA, MAP3K8, MAPK1IP1L, MAPK8IP3, MAPRE2, MARCKS, MARCKSL1, MAT2A, MBP, MCL1, MCOLN2, MED30, MEPCE, METTL8, MGAT4A, MGAT5, MIDEAS, MIDN, MNDA,
MOB1A, MS4A1, MT-ATP6, MT-CO1, MT-CO3, MT-ND1, MT-ND4, MTMR6, MYH9, MYL12A, MYL12B, NABP1, NAMPT, NAP1L1, NCR3, NFAT5, NFE2L2, NFKBID, NIN, NPM1, NR1H2, NR4A1, NR4A2, NR4A3, NUCLEOLIN,
NUP58, NUP98, NXT1, ODC1, OFD1, OSER1, PABPC1, PABPC3, PAF1, PBX4, PCNX4, PDE4B, PEA15, PER1, PFDN5, PFKFB3, PGA3, PGA4, PGA5, PHF20, PIKFYVE, PKIG, PLD4, PLEKHG1, PLK3,
PMAIP1, PNRC1, PNRC2, POLR1F, PPIA, PPP1R15A, PPP1R16B, PRDM2, PRDM4, PRMT9, PRNP, PRR13, PRRC2C, PSMB9, PTMA, PTP4A1, PTPN1, PTPN22, PTPRC, PYHIN1, RAB11FIP1, RALGAPA1, RAN, RANBP2, RASGEF1B,
RASSF6, RBKS, RBM3, RBM39, RBMX, REL, RELB, RESF1, REV3L, RGS1, RGS16, RGS19, RGS2, RHOB, RHOG, RHOH, RIC3, RILPL2, RIPK2, RIPOR1, RNF144B, RNF19A, RPL10A, RPL11, RPL13A,
RPL14, RPL17, RPL19, RPL21, RPL22, RPL23A, RPL26, RPL26L1, RPL27, RPL27A, RPL28, RPL3, RPL30, RPL31, RPL32, RPL34, RPL35A, RPL36, RPL38, RPL39, RPL9, RPLP2, RPS10, RPS11, RPS12,
RPS13, RPS14, RPS15A, RPS16, RPS18, RPS2, RPS20, RPS21, RPS23, RPS25, RPS27, RPS27A, RPS28, RPS29, RPS3, RPS3A, RPS6, RPS7, RPS8, RPSA, RPSA2, RSRC2, RSRP1, RUBCNL, RUNX3,
SAMSN1, SARAF, SAT1, SBDS, SC5D, SCIMP, SDCBP, SEMA7A, SEPTIN7, SEPTIN9, SERPINB9, SERTAD1, SESN3, SF1, SF3B1, SFPQ, SIDT1, SIGLEC10, SIGLEC11, SIGLEC16, SINHCAF, SKIL, SKP1, SLBP, SLC2A14,
SLC2A3, SLC44A2, SMAP2, SMCHD1, SMG1, SMIM14, SNN, SNRPD2, SNRPG, SNRPGP15, SNX10, SNX9, SOCS3, SP100, SP110, SP140, SP140L, SPOCK2, SQSTM1, SRGN, SRSF10, SRSF2, SRSF3, SRSF5, SRSF7,
SSH2, ST14, STAG3, STAT3, STK17B, STK4, SWAP70, SYNGR1, SYS1, SYTL3, TAF1D, TAF7, TAGLN2, TAMALIN, TCF4, TERF2IP, TGIF1, THEMIS2, TMSB4X, TNF, TNFRSF13B, TNFRSF13C, TNFSF9, TOMM7, TPM3,
TPT1, TPT1P8, TRA2A, TRA2B, TRAF4, TRAF5, TRAPPC2, TSPYL2, TUBA1A, TUBA1B, TUBB2A, TUBB4B, UBA52, UBC, UBE2N, UBE2NL, UBXN1, UCP2, USP36, UVRAG, VASP, VPREB3, VPS37B, WIPF1, WSB1,
YPEL5, YWHAH, YWHAZ, ZBTB10, ZBTB20, ZFAND5, ZFP36, ZFP36L1

Gene list: PMC9399107-41467 2022 32627 MOESM6 ESM.xlsx-7 B-cell Subsets-Gene Name Bcell C5 NR4A1 NR4A1
Study: PMC9399107
